3'-tyrosyl-DNA phosphodiesterase activity (GO:0017005)
Homo sapiens, miEAA, GO Annotations indirect mature

microRNAs (5):
hsa-miR-1-3p hsa-miR-192-5p hsa-miR-193b-3p hsa-miR-215-5p hsa-miR-320a-3p
